# Amyopathic dermatomyositis

Organism: Homo sapiens
Source: DisGeNET, all sources
Class: Disease or Syndrome

Score below 0.1, mostly text-mined (7):
- IFIH1 (interferon induced with helicase C domain 1)
- ACR (acrosin)
- IL15 (interleukin 15)
- ADAM17 (ADAM metallopeptidase domain 17)
- TRIM28 (tripartite motif containing 28)
- PUF60 (poly(U) binding splicing factor 60)
- WDFY4 (WDFY family member 4)

UMLS: C0406645
